# extrinsic component of synaptic vesicle membrane

Organism: Homo sapiens
Source: Gene Ontology annotations
Aspect: cellular component
Evidence codes: IBA biological aspect of ancestor; IEA electronic annotation

The component of the synaptic vesicle membrane consisting of gene products and protein complexes that are loosely bound to one of its surfaces, but not integrated into the hydrophobic region.

Genes annotated directly (2):
- DOC2A (double C2 domain alpha): is active in, IBA; IEA
- RPH3A (rabphilin 3A): is active in, IBA

Genes annotated directly: is active in, IEA (11):
- ATM (ATM serine/threonine kinase)
- ATP6V1B1 (ATPase H+ transporting V1 subunit B1)
- ATP6V1B2 (ATPase H+ transporting V1 subunit B2)
- ATP6V1C1 (ATPase H+ transporting V1 subunit C1)
- ATP6V1D (ATPase H+ transporting V1 subunit D)
- ATP6V1G1 (ATPase H+ transporting V1 subunit G1)
- ATP6V1G2 (ATPase H+ transporting V1 subunit G2)
- ATP6V1H (ATPase H+ transporting V1 subunit H)
- BIN1 (bridging integrator 1)
- BTBD8 (BTB domain containing 8)
- SYN3 (synapsin III)

Identifier: GO:0098850
Parent terms: is a extrinsic component of organelle membrane; part of synaptic vesicle membrane
